cleavage furrow
Rattus norvegicus, Gene Ontology annotations

The cleavage furrow is a plasma membrane invagination at the cell division site. The cleavage furrow begins as a shallow groove and eventually deepens to divide the cytoplasm.

Identifier: GO:0032154
Parent terms: is a plasma membrane region; part of cell division site
Aspect: cellular component
Evidence codes: IBA biological aspect of ancestor; IDA direct assay; IEA electronic annotation; ISO sequence orthology; ISS sequence or structural similarity

Genes annotated directly (15):
- Stambp (Stam binding protein): is active in, IBA | located in, IEA; ISO
- Exoc7 (exocyst complex component 7): is active in, ISO
- Spire2 (spire-type actin nucleation factor 2): colocalizes with, IEA | located in, ISO
- Rhoa (ras homolog family member A): colocalizes with, ISS | is active in, IBA | located in, ISS; IEA; ISO
- Rhob (ras homolog family member B): located in, ISS; IEA
- Septin5 (septin 5): located in, IDA PMID:17685441
- Diaph3 (diaphanous-related formin 3): is active in, ISO
- Myh9 (myosin, heavy chain 9): located in, ISS; ISO
- Mylk (myosin light chain kinase): is active in, IBA | located in, IEA; ISO
- Pdxp (pyridoxal phosphatase): colocalizes with, ISS | located in, ISO
- Arf6 (ARF GTPase 6): is active in, ISO | located in, ISS; IEA; ISO
- Cit (citron rho-interacting serine/threonine kinase): located in, IDA PMID:11932363
- Spn (sialophorin): located in, IDA PMID:8421057
- Rdx (radixin): located in, IDA PMID:1707055
- Rab11fip4 (RAB11 family interacting protein 4): is active in, IBA | located in, IEA; ISO

Genes annotated directly: located in, ISS; IEA; ISO (9):
- Cep55 (centrosomal protein 55)
- Pkn2 (protein kinase N2)
- Psd (pleckstrin and Sec7 domain containing)
- Pitpnm1 (phosphatidylinositol transfer protein, membrane-associated 1)
- Rab21 (RAB21, member RAS oncogene family)
- Pkn1 (protein kinase N1)
- Rab11a (RAB11a, member RAS oncogene family)
- Rala (RAS like proto-oncogene A)
- Plk4 (polo-like kinase 4)

Genes annotated directly: located in, IEA; ISO (13):
- Ankrd45 (ankyrin repeat domain 45)
- Zfyve19 (zinc finger FYVE-type containing 19)
- Septin6 (septin 6)
- Pstpip1 (proline-serine-threonine phosphatase-interacting protein 1)
- Nme4 (NME/NM23 nucleoside diphosphate kinase 4)
- Ppp1cc (protein phosphatase 1 catalytic subunit gamma)
- Plcd3 (phospholipase C, delta 3)
- Racgap1 (Rac GTPase-activating protein 1)
- Rhoc (ras homolog family member C)
- Icam2 (intercellular adhesion molecule 2)
- Rab11fip3 (RAB11 family interacting protein 3)
- Hmcn1 (hemicentin 1)
- Ect2 (epithelial cell transforming 2)

Genes annotated directly: located in, ISO (13):
Psd2, Tpm3, Spire1, Myh10, Htr3a, Mastl, Itgb1, Nf2, Lima1, Wdr73, Plekhg6, Men1, Dctn3

Genes annotated directly: located in, IEA (12):
- Fsd1 (fibronectin type III and SPRY domain containing 1)
- Hmcn2 (hemicentin 2)
- LOC102550225 (septin-7-like)
- LOC134483113 (septin-7-like)
- LOC134483166 (septin-7-like)
- Nde1 (nudE neurodevelopment protein 1)
- Rhoal1 (ras homolog family member A like 1)
- Septin2 (septin 2)
- Septin7 (septin 7)
- Septin7-ps5 (septin 7, pseudogene 5)
- Ssh1 (slingshot protein phosphatase 1)
- Svil (supervillin)

Shown not to apply (2):
- Psd4 (pleckstrin and Sec7 domain containing 4): located in, ISO
- Psd3 (pleckstrin and Sec7 domain containing 3): located in, ISO
